Set: Vernal keratoconjunctivitis
Species: Homo sapiens
Database: Enrichr library Rare Diseases AutoRIF ARCHS4 Predictions
Set type: genes associated with a disease
Resource: https://amp.pharm.mssm.edu/geneshot/

Genes (200):
GRAMD1A, ZC3H12A, TRAF1, GBP2, CYTH4, GNAI2, MPEG1, STK40, LCP1, RAB7B, TLR8, STAT5A, RNF19B, SMAP2, MX2, ADGRE2, CTSS, MGAT1, PRKCD, NCF2, STXBP2, OSCAR, CEBPB, EHD1, PLEKHO1,
CYBA, LITAF, SLC43A2, RHOG, AMPD3, C1QC, TYMP, NOD2, SIGLEC9, RASSF5, C3AR1, RAPGEF1, IFI30, LGALS9, LILRB4, LACTB, AP5B1, ADAM8, VASP, LYN, PLAUR, FCGRT, LILRA6, SLAMF7, FTL,
SECTM1, CCR5, PTAFR, ADORA2A, PTPN6, HELZ2, SBNO2, TICAM1, NCF1, UNC93B1, MMP19, LILRB3, EFHD2, IL10RA, ELL, MYO9B, FLVCR2, IRF1, VAV1, CCRL2, FMNL1, PPP1R18, CD68, PLEKHO2, MVP,
CSF2RB, CTSZ, TRIM25, C1QA, GPSM3, LILRB5, CASP5, CD274, ZNFX1, ARRB2, TOM1, NCKAP1L, MSC, PSAP, FGR, TNFRSF1B, IL6R, CD40, SQOR, MYO1G, PPM1M, CSF1R, LILRB2, HCLS1, IL27,
NPL, STAT6, METRNL, WAS, MOB3C, ARAP1, GRN, LCP2, GMIP, OAS2, GPR132, LAPTM5, CTSH, ARHGAP30, GPR84, CXCL16, BCL3, SLC15A3, SRC, IFNGR2, IRF9, IRF7, PARP10, TNFAIP2, TAP1,
SPI1, ACSL1, STX11, HLA-DRB1, APOL3, LSP1, HLA-B, SLC2A6, CYBB, AQP9, RIN3, ANXA11, SPHK1, TYROBP, TCIRG1, TNF, TNFAIP8, PIK3R5, CD163, DHX58, SLAMF1, TMEM127, TBXAS1, TLR2, NFKB2,
PIK3AP1, SIRPA, TNFRSF14, CD14, HK3, LILRB1, PFKFB3, OASL, OAS1, THEMIS2, CREG1, HLA-A, HCK, CYTH1, ITGAX, RPS6KA1, C5AR1, EMILIN2, FERMT3, SOCS1, IL1RN, CTSB, HLA-E, ADA2, IRF5,
ITGAM, NCF1C, NFKBIE, SIGLEC1, FCER1G, PIM3, ELF4, PARP12, TNIP1, CD53, PILRA, AOAH, MAN2B1, MAPKAPK2, NFKB1, NINJ1, CD4, ICAM1, IFI35, RELB, APOBR, LAP3, SUSD6, OGFR, CCR1
